Organism: Homo sapiens
Source: Harmonizome dataset HuGE Navigator Gene-Phenotype Associations
Set type: phenotype
Association: gene-phenotype associations by automated GWAS curation
Measurement: genetic association by text-mining

Genes (15):
CNTNAP2, APOE, CMIP, BRAF, SOS1, FOXP2, RAF1, IRGM, DCDC2, GCFC2, KIAA0319, BCL2, ATP2C2, PTPN11, MRPL19

Gene list: Language Disorders
